# NKX2-4 (NK2 homeobox 4)

Organism: Homo sapiens
Source: ChEA3 tissue library, ovary
Content: genes co-expressed with the factor in samples of this tissue

Co-expressed genes (300):
FXYD2, CCM2L, C12orf75, FXYD6-FXYD2, GDF15, ITGB3, TRNP1, CXCL5, PFKFB3, SLCO4A1, RP11-356M20.1, DMRTA2, AC007325.2, FOXE1, SPP1, FIBCD1, CRYM, ICAM5, KCNJ16, ATP5F1AP1, TGFA, ZGLP1, POGLUT2, BNIP3, GLS,
PPP2R5B, SLC17A3, SP9, DUSP5, SLC1A1, BARX1, TMEFF1, PRODH, HAVCR1, TNFRSF11B, CLEC4E, CLDN2, KLHDC7A, GDA, AMIGO2, ICAM3, BICC1, PADI1, GAL3ST1, PADI3, NYAP1, RPL38P4, PURG, LOXL2, NALF1,
KLHL13, IGFBP7, SH2D5, GSTA8P, SPNS2, SLC15A4, IGFN1, RP11-493L12.6, GULP1, IL6, HMOX1, NPM1P47, BFSP1, CELA3A, TNFRSF10B, DDIT4, RP11-309L24.4, SCIN, OGFRL1, ACO1, NKX6-3, DNER, PGAM1, NEURL1, AC009502.1,
GALNT14, IGFBP1, IL38, APBB1IP, QPRT, SULT1C2, MYOF, SRGN, ATP5PBP2, MSX2, AK5, MTCL1, GS1-259H13.13, PPP1R3G, ACBD5, BBC3, HKDC1, LIF, NDUFB4P8, FEZF2, RP11-402G3.3, AC008069.2, OTUB2, RBCK1, UBASH3B,
ISM2, EREG, ITGB1, CSF1, POU3F2, IFNL3, PFKP, TMEM178B, RAB9A, IL31RA, IKBIP, MICE, SNX10, AC254788.1, PNMA2, SFRP1, ANGPTL4, DNMT3B, ANXA4, IER3, NPNT, CYS1, ENO2, ADAM9, GUCY2EP,
HAS3, UXS1, RP11-520P18.1, KCNIP1, HOXA10, MICU1, RP11-813N20.2, RARRES2P2, SLC2A13, SPAG9, SMTNL2, RPL7AP28, RGS20, AK4P3, RP1-169K13.3, STMN3, MGLL, C1DP1, PLEKHA1, FAM47B, AKR1B1, NPPC, ADAM21, SPNS3, WDR47,
KRT83, STC1, STRADB, EPDR1, RP11-96C23.12, APP, CDKN1A, CRYZ, DGCR6, SYNGR3, ATOSB, DENND5A, GPRC5C, ADGRG6, KRT27, SMAD3, RP11-497K15.1, RP11-5A19.5, OPN3, RELN, FLYWCH1, GALNT11, PTPRM, NFKB2, P4HA1,
RAP2CP1, VSTM2B, GLRB, IFNL1, IFNWP19, IGLV3-29, CYBA, ABCA3, KNDC1, SLC16A4, EPAS1, OPTN, GAS2L3, AC008427.2, NEURL3, FMNL2, DKK3, MNMIP1, RDH10, CCND3, ANKRD2, GPR15, TRIM55, RP11-111F5.2, KIFBP,
CTB-60B18.22, IQCJ-SCHIP1, SEMA4F, TLL2, TMED5, IGFBP6, RP1-139G21.4, ALDOC, CDCP1, KRT223P, SULT1C4, LGALS1, PON2, AC007325.4, CYP2C60P, SYT14, TPRA1, MTND4P19, ITGA3, CPEB2, PPP1R3B, PAG1, PTPRJ, CGB7, KIFC3,
F2R, LOC440461, PROCR, CDH16, NQO1, MNX1, FAS, LANCL1, RPS15P9, FAT1, ACOT9, AP1S2, CPOX, PLCXD2, RP11-451F20.1, EML1, SEMA4B, RIMKLA, FA2H, TKT, TM4SF18, SNPH, RNASET2, RHOB, BIVM,
RETSAT, GABARAPL1, LAMB1, CRIM1, TFAP2B, AC010970.2, RP11-329A14.1, PPBPP2, GNAI1, MYEOV, PRKAG2, LDHA, LITAF, SRXN1, WSB1, GLIS1, CAPN14, ITGAD, BTBD10, P3H2, RCC2P1, BLOC1S2, RP11-80H5.5, ECI2, KRTAP4-8,
LDAF1, COL4A1, DPY19L1, HK1, VKORC1, B4GAT1, DNASE1L1, PIP5KL1, POU3F3, FAM199X, CDC50A, CORO6, ALOX12B, LACTB, PLAU, PPP1R1A, BAIAP2L2, ITGAV, DUSP3, DCDC2, HSBP1, VEZT, NF2, AC098828.3, PAQR5
